Organism: Canis lupus familiaris
Source: Gene Ontology annotations
Aspect: biological process
Evidence codes: IEA electronic annotation

Genes annotated directly (1):
- PAWR (pro-apoptotic WT1 regulator): involved in, IEA

GO term: positive regulation of hydrogen peroxide-mediated programmed cell death
Any process that activates or increases the frequency, rate or extent of hydrogen peroxide-mediated programmed cell death.
Identifier: GO:1901300
Synonyms: up regulation of hydrogen peroxide-mediated programmed cell death; up-regulation of hydrogen peroxide-mediated programmed cell death; upregulation of hydrogen peroxide-mediated programmed cell death
Parent terms: is a positive regulation of programmed cell death; is a regulation of hydrogen peroxide-mediated programmed cell death
Regulates: positively regulates hydrogen peroxide-mediated programmed cell death
